Gene list: Exostoses multiple type 3
Species: Homo sapiens
Database: Enrichr library Rare Diseases GeneRIF ARCHS4 Predictions
Set type: genes associated with a disease
Resource: https://www.ncbi.nlm.nih.gov/gene/about-generif

Genes (200):
ABL1 AC090094.1 ACLY ACTN1 ACTN4 ADAM9 ADAMTS12 AFAP1 AFF4 AJUBA ANKRD52 ANLN ANO6 AP2B1 APLP2 APP ARHGAP29 ARHGAP35 ARHGEF12 ASCC3 ASPH ATP2B4 ATRN BCAR1 BCAR3
BMP1 BPNT2 CALR CALU CANX CAPN2 CAPRIN1 CAVIN1 CCN1 CCND1 CD151 CDC42BPB CDC50A CHPF CHST3 CKAP4 CLIC4 CLTC CNOT12 COL12A1 COL4A2 COL5A1 COL5A2 CPD CREB3L2
CRIM1 CTNNA1 CTNND1 DAG1 DCBLD1 DDB1 DLG1 DOCK1 DSP DST DYNC1H1 EHD2 EIF4G1 EMC1 ENTPD7 EPHA2 EVC FAM168B FAT1 FBLIM1 FBN1 FKBP10 FKBP9 FLNA FLNB
FN1 FNDC3B FRMD6 FSTL1 FUBP3 FZD6 GALNT2 GANAB GNG12 GPC1 GPR107 GTF3C1 HDLBP HEG1 HUWE1 ICMT IPO7 IRS1 ITGA2 ITGA3 ITGAV ITGB1 ITGB5 KDELR2 KIF13A
KIF1C KIF5B KIRREL1 LAMB1 LAMB2 LAMC1 LASP1 LIMA1 LMAN1 LMNA LMNB2 LMO7 LOXL2 LRRC59 MAP4 MARVELD1 MICAL2 MLEC MMP14 MPRIP MRC2 MXRA7 MYH9 MYO1B MYO1C
MYOF NCKAP1 NDST1 NFE2L1 NIBAN2 NID1 NOMO1 NOMO2 NT5E OSMR P4HB PALM2AKAP2 PANK3 PARVA PCDHGB5 PDIA3 PDIA4 PERP PIP5K1A PKM PLCB3 PLOD1 PLOD2 PLXNA1 POFUT1
PTK7 PTPN14 PTPRK PTTG1IP PVR PXDN RAB11FIP5 RAD23B RAI14 RCN1 RRBP1 RYK SDC1 SEC23A SEC61A1 SEPTIN10 SEPTIN2 SERPINH1 SH3BP4 SH3PXD2A SHC1 SLC12A4 SLC38A2 SLC39A14 SLC39A7
SNX33 SPTBN1 SURF4 SYDE1 SYNJ2 TEAD1 THBS1 TIMP2 TM9SF3 TMED7 TNPO1 TPM4 TRAM2 TRIO TWF1 UBE3C UBFD1 UGGT1 VCL VEGFC WWC2 YAP1 YES1 ZC3H7B ZDHHC5
